# epidermolysis bullosa dystrophica

Organism: Homo sapiens
Source: Harmonizome dataset DISEASES Text-mining Gene-Disease Association Evidence Scores
Set type: disease
Association: gene-disease associations from automated text-mining of biomedical literature
Measurement: association by text-mining

Genes (61):
COL7A1, ELMO2, FREM1, BMP1, FREM3, MMP1, TMIE, ERBIN, NPNT, FLG, GPC6, DAPK3, LAMC2, COL17A1, SNX9, FREM2, STS, NHS, ITGA6, HNMT, NID1, IVL, SRRM2, FRAS1, TMPRSS13,
HBEGF, LAMA3, CELSR3, FERMT1, LAMB3, MATN1, DYNC1I2, MMP7, FN1, KLK11, AMPD1, LYZ, FBN1, EEF1A1P6, DCN, KRT9, SLCO1B3, MMP3, NHLRC1, CD79A, UROS, ITGB4, KRT1, AMELY, RXRA,
EEF1A1, ANO1, FDPS, KRT5, AMELX, COL3A1, P4HB, LAMB2, LUM, ARG1, ACHE
